Ablepharon macrostomia syndrome
Homo sapiens, Orphanet rare diseases and associated genes

A rare congenital malformation characterized by absent or severely underdeveloped eyelids (ablepharon), a lateral enlargement of the mouth (macrostomia), malformed external ears, and redundant skin folds.

Identifier: ORPHA:920
Parent terms: is a Microblepharon-ablephara syndrome; is a Orofacial clefting syndrome; is a Multiple congenital anomalies/dysmorphic syndrome-intellectual disability; is a Genetic multiple congenital anomalies/dysmorphic syndrome-intellectual disability

Associated genes (1):
- TWIST2 (twist family bHLH transcription factor 2): disease-causing germline mutation(s), PMID:26119818
